L27 domain binding
Gallus gallus, Gene Ontology annotations

Binding to a L27 domain of a protein. L27 is composed of conserved negatively charged amino acids and a conserved aromatic amino acid. L27 domains can assemble proteins involved in signaling and establishment and maintenance of cell polarity into complexes by interacting in a heterodimeric manner.

Identifier: GO:0097016
Parent terms: is a protein domain specific binding
Aspect: molecular function
Evidence codes: IEA electronic annotation

Genes annotated directly (2):
- DLG1 (discs large MAGUK scaffold protein 1): enables, IEA
- LIN7C (lin-7 homolog C, crumbs cell polarity complex component): enables, IEA
